Gene set: iondependent
Species: Homo sapiens
Database: Harmonizome dataset GeneRIF Biological Term Annotations
Set type: biological term
Association: gene-biological term associations from literature-supported statements describing functions of genes
Measurement: association by literature curation

Genes (15):
AZU1, BSG, FCGR3A, ITGA2, ITGA3, ITGAL, ITGAM, ITGB1, ITGB2, ITPR2, PTX3, SIGMAR1, THG1L, TRPM8, TRPV2
